Organism: Homo sapiens
Source: Harmonizome dataset Pathway Commons Protein-Protein Interactions
Set type: interacting protein
Association: protein-protein associations from low-throughput or high-throughput protein-protein interaction data
Measurement: association by data aggregation

Genes (8):
- APP (amyloid beta precursor protein)
- IL33 (interleukin 33)
- IRAK1 (interleukin 1 receptor associated kinase 1)
- IRAK4 (interleukin 1 receptor associated kinase 4)
- MYD88 (MYD88 innate immune signal transduction adaptor)
- TIRAP (TIR domain containing adaptor protein)
- TMED1 (transmembrane p24 trafficking protein 1)
- TRAF6 (TNF receptor associated factor 6)

Gene list: IL1RL1
interleukin 1 receptor-like 1. The protein encoded by this gene is a member of the interleukin 1 receptor family. Studies of the similar gene in mouse suggested that this receptor can be induced by proinflammatory stimuli, and may be involved in the function of helper T cells. This gene, interleukin 1 receptor, type I (IL1R1), interleukin 1 receptor, type II (IL1R2) and interleukin 1 receptor-like 2 (IL1RL2) form a cytokine receptor gene cluster in a region mapped to chromosome 2q12. Alternative splicing of this gene results in multiple transcript variants. [provided by RefSeq, Jul 2008] (NCBI Entrez Gene Database, 9173)
Link: http://www.ncbi.nlm.nih.gov/gene/9173
